GO term: CAAX-protein geranylgeranyltransferase activity
Species: Candida tropicalis MYA-3404
Database: Gene Ontology annotations
Description: Catalysis of the reaction: geranylgeranyl diphosphate + protein-cysteine = S-geranylgeranyl-protein + diphosphate. This reaction is the formation of a thioether linkage between the C-1 atom of the geranylgeranyl group and a cysteine residue fourth from the C-terminus of the protein. The protein substrates have the C-terminal sequence CA1A2X, where the terminal residue, X, is preferably leucine and A2 should not be aromatic. Known substrates include most g-subunits of heterotrimeric G proteins and Ras-related GTPases such as members of the Ras and Rac/Rho families.
Identifier: GO:0004662
Synonyms: geranylgeranyl-diphosphate:protein-cysteine geranyltransferase activity; geranylgeranyltransferase type I activity; GGTase-I activity; GGTaseI activity
Parent terms: is a protein geranylgeranyltransferase activity
Aspect: molecular function
Evidence codes: IEA electronic annotation

Genes annotated directly (2):
- CDC43 (protein geranylgeranyltransferase type I subunit): enables, IEA
- RAM2 (bifunctional protein farnesyltransferase/protein geranylgeranyltransferase): enables, IEA
